# PMC3720736-pone.0068937.s001.xlsx-Down-regulate In P Vs H 1 5 fol-Unnamed 3

Organism: Homo sapiens
Source: Enrichr library Rummagene signatures
Set type: gene sets mined from supplementary tables of open-access papers
Resource: https://rummagene.com/

Labelled down (261):
SMARCA4, SEC23IP, AKR1C3, PDE6B, TRA2A, WFDC1, GLUD2, SRP54, BCLAF1, COL14A1, IL18, RABGGTB, ACSL4, KLK1, LAMA2, KMO, SLCO1B3, FGD2, IFI44L, NAA50, SFPQ, LGALS8, PSG3, ASB4, SIGLECL1,
TNFRSF10B, RABGAP1, DTX4, SMURF1, LNPEP, BANK1, TACC1, CEACAM7, SH3BP5, IER3, TNFRSF10D, CEACAM3, SIGLEC14, MARCKSL1, WSB1, C2CD2, FOXI1, PCNA, AGPAT5, LIG4, TRIM14, QTRT1, COL6A3, SERPINB13, RDH14,
ENOX2, FPR1, CEP350, CTNND1, PKP4, ELK4, LEPROTL1, BBS9, H2AJ, PRKAG2, SPAG11A, NELL2, SLC16A6, ZWILCH, CEACAM6, CSNK1A1, AKTIP, USP47, APMAP, AKR1C2, KLHDC3, MTM1, DEGS1, LDLR, STT3A,
KLHL20, PARG, DNAI2, BBOX1, MAGOHB, H2AZ2, AURKA, RUNX2, CHORDC1, SLC6A9, BNC2, NPY1R, ANXA9, ABCC3, CEACAM5, TIA1, MX1, NR2F6, SLC25A31, TRIM24, PDE3A, SLC44A4, DMD, SMPDL3A, NTAQ1,
API5, RTN3, LYVE1, ZNF512B, THBD, MRPS18B, PSG9, DNMT3B, DUSP10, UCP3, PSG4, FGF1, SIGLEC1, CRYZ, GPNMB, PEX7, ARID4B, SERPINF1, RPE, EHD4, PRSS23, KRIT1, MANEA, PLCH1, SRC,
AKAP9, DGKE, NAIP, GSN, SCGN, PAICS, CPNE6, PDE4DIP, BCL11A, THOC6, PRDX2, EIF2AK2, MACROH2A2, TIMM44, CDC50A, LPCAT4, SAMD4A, SLCO1B7, GLUD1, CCL2, ODF2, MUC3A, SSH3, ARF3, TIAM1,
PIAS1, CA4, DIP2A, MTARC2, HOMER1, ENPP2, CDKAL1, MYO10, DKC1, EZH1, TSKS, METTL3, URB1, DNAJB4, PATJ, SLC47A1, N4BP2L1, SIGLEC24P, DCAF15, SLC25A24, IFIT1, PSG1, LIMK2, FGFR2, TNFAIP3,
PALM2AKAP2, GALK1, CEACAM1, ARSJ, NRG1, NT5C2, ROBO3, SLCO1B1, CREB1, MX2, HUWE1, PSG8, SLC20A1, MBP, PDE4B, MIPEP, COL5A2, AGL, ZNF532, FAM114A1, RPEL1, HNRNPA3, MBNL2, ATP2B1, CDC27,
ARL4C, QTRT2, LIN7C, ITGA4, VDAC1, CEMIP2, MUC3B, IFIT1B, ADK, SLC25A36, HOXA9, PSG6, RHBDD3, CYRIA, AKR1C4, PAK4, CSE1L, FRMPD4, PSG7, SLC47A2, APIP, DLG1, SIGLEC5, RBL1, IFI44,
VASP, ANXA6, KRT24, KMT2A, VGLL3, TNFRSF10C, SMARCA5, CALD1, EPM2AIP1, NET1, CADM3, TTC13, CUL1, LMNB1, CLN6, SLC16A1, COX4I1, RHAG, ADARB1, CEACAM4, MAF, RBPMS, CBFA2T2, SRSF7, DUOX1,
GOLM1, ZBTB40, SPAG11B, PTPRR, AK2, AKR1C1, SUGP2, TNFRSF10A, GMPR, KCNAB1, ERC2

Study: PMC3720736
